Gene list: GOMF_N_ACETYLLACTOSAMINIDE_BETA_1_3_N_ACETYLGLUCOSAMINYLTRANSFERASE_ACTIVITY
Species: Mus musculus
Database: MSigDB 2026.2.Mm, GO molecular function
Description: N-acetyllactosaminide beta-1,3-N-acetylglucosaminyltransferase activity
Exact source: GO:0008532

Members (5):
- B3gnt7 (UDP-GlcNAc:betaGal beta-1,3-N-acetylglucosaminyltransferase 7)
- B3gnt8 (UDP-GlcNAc:betaGal beta-1,3-N-acetylglucosaminyltransferase 8)
- B3gnt2 (UDP-GlcNAc:betaGal beta-1,3-N-acetylglucosaminyltransferase 2)
- B3gnt3 (UDP-GlcNAc:betaGal beta-1,3-N-acetylglucosaminyltransferase 3)
- B3gnt4 (UDP-GlcNAc:betaGal beta-1,3-N-acetylglucosaminyltransferase 4)
